GO term: detection of triacyl bacterial lipopeptide
Species: Rattus norvegicus
Database: Gene Ontology annotations
Description: The series of events in which a triacylated bacterial lipoprotein stimulus is received by a cell and converted into a molecular signal. Triacylated bacterial lipoproteins are lipopeptides of bacterial origin containing a nonprotein moiety consisting of three acyl groups.
Identifier: GO:0042495
Synonyms: detection of triacylated bacterial lipoprotein
Parent terms: is a detection of bacterial lipopeptide; is a response to triacyl bacterial lipopeptide
Aspect: biological process
Evidence codes: ISO sequence orthology

Genes annotated directly (2):
- Tlr1 (toll-like receptor 1): acts upstream of or within, ISO
- Tlr2 (toll-like receptor 2): acts upstream of or within, ISO
